Organism: Homo sapiens
Source: Harmonizome dataset GeneRIF Biological Term Annotations
Set type: biological term
Association: gene-biological term associations from literature-supported statements describing functions of genes
Measurement: association by literature curation

Genes (9):
AQP4, INHBB, BRAF, ALX4, NKX2-5, AQP1, LGALS3, SPAST, AMH

Set: fossa
